# microtubule-based peroxisome localization

Organism: Rattus norvegicus
Source: Gene Ontology annotations
Aspect: biological process
Evidence codes: ISO sequence orthology

The microtubule-based process in which a peroxisome is transported to, and/or maintained in, a specific location. A peroxisome is a small membrane-bounded organelle that uses dioxygen (O2) to oxidize organic molecules.

Genes annotated directly (2):
- Pex1 (peroxisomal biogenesis factor 1): acts upstream of or within, ISO | involved in, ISO
- Pex13 (peroxisomal biogenesis factor 13): acts upstream of or within, ISO

Identifier: GO:0060152
Synonyms: microtubule-based peroxisome localisation
Parent terms: is a microtubule-based process; is a peroxisome localization
